Organism: Mus musculus (genes given as human orthologs)
Source: Harmonizome dataset JASPAR Predicted Mouse Transcription Factor Targets 2025
Set type: transcription factor
Association: target gene-transcription factor associations predicted using known transcription factor binding site motifs
Measurement: association by computational motif search

Genes (873):
SPIN2B, SYCP3, VN1R5, PRAMEF7, ZNF34, OR8K3, DEFA6, OR8G5, PRL, OR5P2, OR4A16, EIF1AY, OR4C15, TAS2R14, OR5B3, MRGPRX1, IFNA7, KRTAP4-3, MSANTD5, OR5AC2, OR8H3, POTEA, PRSS2, OR14C36, CLDN34,
OR5H15, FAM9B, OR7G2, OR2AG2, OR5T2, SPOP, KRTAP10-11, OR4X2, CCL21, ALYREF, SSX4B, HSD3B1, OR4C46, CSTA, OR7G1, RBMY1D, TRIM5, TAS2R10, MS4A6A, OR14A2, SERPINA3, OR5AN1, CD300LF, KLRC1, CYP2A7,
SERPINB9, OR5AL1, OR5T3, OR7A17, OR2T5, APOBEC2, OR5M9, CWC22, PCDHB5, OR5I1, OR2AJ1, OR7E24, OR4B1, OR2AP1, OR4C16, SERPINB3, ACOT1, OR2H1, SIRPB1, KRTAP4-5, OR6B3, SENP2, GZMB, UGT1A7, TAAR8,
SPATA31F1, OR4K15, CYP3A5, CLEC2D, OR4C11, H2BC13, OR5K3, DMTF1, LY6S, OR5D18, PCDHA4, OR51F1, OR5D3, OR8D2, H2AL3, H2BC4, OR52R1, OR5W2, OR5M11, CES1, OR10X1, PZP, FBXW12, IL17F, APOL3,
DSG1, ITM2C, LRTM3, SLCO1A2, OR10A3, SLC22A9, OR6F1, POP5, TTC34, THOC2, IL11RA, CHGA, EPHA3, MAB21L1, CHIA, TTC23, ZFHX4, CD200R1, ZNF212, MTERF2, RCBTB2, DENND6A, OR2T7, MS4A1, SIGLECL1,
RHOG, OR7D4, ACE2, TEX13D, PHYHIPL, MBNL1, OR5K4, SFT2D1, RBMXL1, RGS18, ACOT9, LBX1, TAS2R13, C5, MED30, HAVCR1, OR8B3, SCAND3, CRISP3, MNDA, CGRRF1, TCL1B, VANGL2, LGR4, TES,
PPP1R15B, TMEM62, ZCCHC12, DEFB130B, KRTAP13-3, CPNE2, TESK2, OR9Q1, METTL17, NLRP4, ZNF780A, RDH16, TUBGCP5, SPINK9, LGALS12, PRKAB1, PMEL, TLR1, GRID2, SALL4, ISOC2, RBM4, L3MBTL4, NEUROG2, HNRNPC,
SLPI, PSMC1, FHIP2A, GNG5B, CDKAL1, CHRNA6, OR10K1, BPIFB6, ZNF233, SUCLG1, SULT2A1, EPGN, GMPR2, OR5J2, NEDD8, ZBED3, AGR2, GRM3, MYT1L, AGAP2, H1-3, ACTBL2, EML6, OR51S1, CKS1B,
MAT1A, LZTFL1, SLC10A2, OR9A2, BRS3, CMC4, ARL13B, LCE5A, PIK3CG, LDLR, GTF3C6, PTGES2, SSMEM1, OR4D10, ASPM, FOXC2, FDFT1, LIPM, DCBLD2, OR2B11, PPP1R2B, OR10A2, HES3, TENT5D, SPTBN2,
RNF6, TM4SF4, KRTAP4-12, HAND2, RNF11, CCDC17, RAD51B, TMX3, PRR23B, COL11A2, OR5K2, MAGED4, ADAM21, CCR5, IVD, CLEC4C, PCDHGB1, MPZ, OR8A1, BAZ1A, OR8I2, ECT2L, ARHGAP36, GPR171, ZRANB1,
OR2AK2, SYCP2, SNRNP27, IL36R, DDX42, CES2, TMEM106C, DHRS7C, OR52N2, FMR1NB, KIFC3, OR1N1, GZF1, CNGA1, CAPN7, ACOD1, PHF11, NEDD9, PCDHA1, ADD3, CCR3, RNASE3, MAGEA10, GRAMD2B, OR8U3,
GPM6A, COLEC12, CTLA4, VWA5A, CRYBA2, OR4L1, BMP10, KIF18B, DNAH7, MICA, PRKAB2, KCNN3, MPG, OR4P4, CLCA1, TATDN2, COPS3, IFT81, HIPK4, SH3D19, HBS1L, HOOK3, PMPCB, MTFR2, IDO2,
FER1L6, GLYAT, TIGD2, NDUFAB1, OVCH2, ANGPTL3, SLC39A12, PPM1K, MED27, CCDC125, OR52A5, EIF3J, SPAM1, DSPP, GTF2H2C, OLIG2, ZC3HC1, NR2C2AP, CCR5AS, DYNLT1, HAUS2, OR2Y1, HAUS5, ASDURF, SH2D7,
DCTPP1, C4A, DEFB105B, AOAH, OR4F6, MMP12, ACADL, CHD9, APEX2, DPPA3, FEZF2, KIAA1210, LRRIQ1, PSTPIP2, FRMPD4, IDH1, PIKFYVE, VXN, TWIST2, GLYATL3, DCN, RPL36AL, EPC2, DGKB, ZFAND6,
NDST4, TRIP13, KRTAP3-3, ARID5A, ASIC1, SLC6A2, STYX, CSRNP3, ARRDC3, OR13G1, PRR9, PLPP7, CYB5R1, KCNJ13, MRPL15, IFT57, HEXIM2, MED18, DEFB132, PCDHA5, OR11H6, FBXO46, SPINK6, COX16, MYF5,
PLSCR5, KLHL33, KTN1, GTPBP1, TRAPPC3L, FMC1-LUC7L2, ZMAT2, RPL36, BIRC6, MIER1, VSNL1, CHRNA5, IFRD1, DPY30, PBK, ITGBL1, DNAH2, OR6C75, CASP1, GRAMD1C, SRC, TCP10L, NUDT12, ATOH7, TBC1D1,
PSMA7, PCDHGA10, GEN1, SMC6, SYF2, RMDN2, TCEAL6, CCDC172, TMEM207, PRTG, MREG, RRAS, LCN8, ZBTB41, CCNT1, SPMIP11, OR2W3, MOGAT1, SPINT4, PDILT, ZNF536, SLC24A4, KDM4C, TMEM230, SKA2,
EEF1AKMT4, ALG3, BCO2, IL18, NOX4, CADM1, NFU1, OR8U1, FASN, OR10V1, MRPS31, PUM2, TEDDM1, NDUFB11, IL1RAPL2, SDCBP, NAPSA, LYG1, RERGL, PCDH9, SLC26A7, TUBB, KIAA1191, PXT1, ADRA1B,
WASHC3, TGM6, MTPAP, PHOX2B, P3R3URF, FAM117A, SNRPD2, TMCC3, TTF2, ORC5, AKR1B10, LOC112694756, SLC25A30, POLD4, OR8D1, COL6A5, OR5P3, MAPK1, ARHGEF12, CSF3, IFT38, TCP1, TMT1A, SNX1, MBD3L5,
CIAO2A, BRD3, PCDHGA5, CERKL, NEUROD1, SPINK1, OR10G3, FMN2, DDX59-AS1, MRPL24, VIT, OR1B1, TAS2R7, TXK, SPATS2L, PTPRQ, TRAM1L1, PTH2R, CLASP1, PDZK1, CD160, OR5D14, ASPN, SLC5A10, RINL,
OR51Q1, FUCA2, ACKR4, GIMAP4, GSTM1, CREBRF, EFTUD2, DNAAF19, SQLE, DZANK1, POLR3F, PARM1, THADA, SELENOT, LANCL3, LCOR, NDUFS8, UROD, CDC34, ADH7, ST3GAL5, NXT1, DENR, KLHL31, ZDBF2,
RRP36, STAMBPL1, SCEL, PTPRR, PTN, DDIT4L, TMEM209, TAS2R4, OR52D1, TECTA, LAP3, KRT33A, OR4F15, ODAM, TAS2R40, FCER1G, MSRB2, YIPF7, KAT2B, LSM14A, KIF14, PGP, E4F1, GPX1, SLC19A3,
CCNB1, GPX6, DCAKD, NMT1, MRPL35, MMP3, OR10D3, SLTM, TIMM10, IL18RAP, GMPPA, GNAS, ENPP5, FAM8A1, HEY1, CACNG3, MIPEP, CYLC1, ASB8, HSD17B10, CCDC186, MYRFL, IBTK, DPEP2, EIF3L,
SLC25A44, CKAP2, PIGV, TMEM177, ZMPSTE24, SAT2, CCNB2, CCT7, SERPINB2, AKR1B1, SF1, DCX, SCGB1C2, BCAP29, ASB4, CCDC150, SFRP1, VSIG2, TENT4B, QNG1, GNRHR, IMPG1, GET1, CCNG1, F8A1,
CABLES1, GAL3ST3, OR6C3, ADPRM, KRT35, SCO1, VMA22, IMP4, NUCKS1, PUM1, PCDHB12, RNF4, SIM1, ZNF25, ZC3H15, TRMT13, SPTBN5, CLPB, ABCA7, SPINK5, NADK2, SLC13A2, B3GLCT, KCNJ1, BPHL,
LRRC19, MIA3, RNF138, SLC25A32, CDC25B, TMTC3, NAIF1, ARL5A, H4C15, DAND5, REP15, SLC12A1, ABCB5, SYSRN, CLDN10, TMPRSS4, TTF1, PHOSPHO2, CFAP210, BTLA, TMEM182, SCGB3A1, OR4D5, NXPH1, ANKRD22,
CSF3R, FTL, SGCG, TRPC5OS, TAL2, KIFC1, TBCCD1, DNAJB11, STK11IP, WASHC4, LRPAP1, CLSTN1, FSBP, RAB27B, AP4B1, DCLRE1B, MYH1, MESP2, YTHDC2, GTF2E2, OVGP1, XRCC2, LEFTY1, ATAD2B, AADACL4,
TARS1, MUC15, GXYLT1, ST7L, OR51B6, CSTF1, ATP6V1H, PCDHB4, SERPINA7, TNMD, OR10G6, SERPINA2, MPO, POLK, DIDO1, OR14J1, C1S, HMX3, MPP3, TRAT1, RAD9B, GREM2, LURAP1L, SUSD5, HDGFL2,
SLC17A2, JCHAIN, OR2F2, OR1S2, SCN3A, TSHB, DNAJB2, GPR22, TRIM52, DUSP19, OR13C8, ACSF3, NUP35, RRP7A, SMIM45, RIMKLA, PPA1, RADX, AGMO, ZNF892, SPMIP6, SPC24, BRI3BP, CYLD, ATP6V0D2,
DNAH17, PSMC3IP, CLINT1, ZNF281, CRISPLD1, AADAC, SPATA46, SLC9C2, OR4F29, TMEM33, C1R, IFI44L, ATP5F1A, NAT8, STIP1, S100A9, DNAAF10, WDR19, PCNA, NFIB, PCGF1, SNRPB2, GPR85, CCDC196, NID2,
KCNMB3, BCLAF3, DUSP6, PLPPR2, DPF3, OCIAD2, ABCB1, VN1R4, TYW2, SLC2A1, COMMD3, PSKH1, ENGASE, MLLT3, KNSTRN, HOXB4, APLF, SLC30A8, SURF6, FBXO25, CATSPERB, DESI2, SDR9C7, UBALD2, BMP6,
PHACTR1, OR9K2, RPL37, TAMM41, LIPT2, LUZP2, MBD1, UCHL5, SPRING1, RNFT2, KCNH8, SLCO6A1, PREX2, SEPTIN11, PLA2G5, HIF3A, AARS1, CCKAR, SEPSECS, AGPAT5, IL21, BOK, IQCJ, UTY, SNED1,
MEFV, SRP54, RFK, NDE1, MARF1, OR6C65, SLC38A1, C4BPA, FPR2, CCDC184, CAPNS2, CCR1, CDC25A, SOAT1, SMU1, PCDHB13, CYP4F3, TMEM126B, OR5V1, HEXA, PRSS48, DRD3, ENAM, P4HA1, AASDH,
LRRC57, FAM90A19, SPRR4, H1-6, MAGEB5, QTRT2, SRFBP1, ZC3H12B, SMIM17, TRIOBP, SERPINB1, MARCHF2, ANGPTL7, CEP112, DDAH1, ATRAID, MEF2C, DPH6, CD83, SAYSD1, ZNF346, OR9H1, OR2D2, DPY19L2, ANKRD42-DT,
ZNF45, OR4C45, KLRK1, ZNF207, TASP1, GRXCR2, CAPZA1, CSF2RB, TGM3, LRIF1, IL17RA, SPCS2, ZNF329, PTP4A1, MYH13, PDHA2, ATG4C, SERPING1, FAM236B, ALDH1A1, KATNA1, MEGF10, LILRB5

Gene list: Lhx1
LIM homeobox 1. This gene encodes a member of a large protein family which contains the LIM domain, a unique cysteine-rich zinc-binding domain. The encoded protein is a transcription factor important for the development of the renal and urogenital systems. This gene is a candidate for Mayer-Rokitansky-Kuster-Hauser syndrome, a disorder characterized by anomalies in the female genital tract. [provided by RefSeq, Dec 2010] (NCBI Entrez Gene Database, 3975)
Link: https://ncbi.nlm.nih.gov/gene/16869
